Set: epha3
Organism: Homo sapiens
Source: Harmonizome dataset GeneRIF Biological Term Annotations
Set type: biological term
Association: gene-biological term associations from literature-supported statements describing functions of genes
Measurement: association by literature curation
EPH receptor A3. This gene belongs to the ephrin receptor subfamily of the protein-tyrosine kinase family. EPH and EPH-related receptors have been implicated in mediating developmental events, particularly in the nervous system. Receptors in the EPH subfamily typically have a single kinase domain and an extracellular region containing a Cys-rich domain and 2 fibronectin type III repeats. The ephrin receptors are divided into 2 groups based on the similarity of their extracellular domain sequences and their affinities for binding ephrin-A and ephrin-B ligands. This gene encodes a protein that binds ephrin-A ligands. Two alternatively spliced transcript variants have been described for this gene. [provided by RefSeq, Jul 2008] (NCBI Entrez Gene Database, 2042)

Genes (7):
- ALS2CL (ALS2 C-terminal like)
- EFNA1 (ephrin A1)
- EFNA3 (ephrin A3)
- EFNA5 (ephrin A5)
- EPHA3 (EPH receptor A3)
- PROM1 (prominin 1)
- XIRP1 (xin actin binding repeat containing 1)
